Gene set: Shortened ST Segment (MP:0010571)
Species: Mus musculus
Database: Enrichr library KOMP2 Mouse Phenotypes 2022
Set type: genes associated with a phenotype
Resource: https://www.mousephenotype.org/

Genes (13):
- Rrad (Ras-related associated with diabetes)
- Rnf10 (ring finger protein 10)
- Vsig8 (V-set and immunoglobulin domain containing 8)
- Dnajc5b (DnaJ heat shock protein family (Hsp40) member C5 beta)
- Ppp2r5c (protein phosphatase 2, regulatory subunit B', gamma)
- Tmem256 (transmembrane protein 256)
- Sorbs2 (sorbin and SH3 domain containing 2)
- Igfbp3 (insulin-like growth factor binding protein 3)
- Pcdh18 (protocadherin 18)
- Ebf2 (early B cell factor 2)
- Cldn19 (claudin 19)
- Pitx3 (paired-like homeodomain transcription factor 3)
- Gnb2 (guanine nucleotide binding protein (G protein), beta 2)
